Organism: Homo sapiens
Source: Enrichr library Orphanet Augmented 2021
Set type: genes associated with a disease
Resource: http://www.orphadata.org/

Genes (102):
- SPINK5 (serine peptidase inhibitor Kazal type 5)
- IRF6 (interferon regulatory factor 6)
- ANO1 (anoctamin 1)
- MOGAT2 (monoacylglycerol O-acyltransferase 2)
- GPRIN2 (G protein regulated inducer of neurite outgrowth 2)
- BTC (betacellulin)
- DSP (desmoplakin)
- SACK1B (scaffolding CK1 anchoring protein B)
- AGR2 (anterior gradient 2, protein disulphide isomerase family member)
- DEFB1 (defensin beta 1)
- RNASE1 (ribonuclease A family member 1, pancreatic)
- CYP4F12 (cytochrome P450 family 4 subfamily F member 12)
- C3orf36 (chromosome 3 putative open reading frame 36)
- SOWAHB (sosondowah ankyrin repeat domain family member B)
- NPNT (nephronectin)
- TSPAN8 (tetraspanin 8)
- CEACAM7 (CEA cell adhesion molecule 7)
- C11orf52 (chromosome 11 open reading frame 52)
- FAM3D (FAM3 metabolism regulating signaling molecule D)
- S100A14 (S100 calcium binding protein A14)
- C1orf116 (chromosome 1 open reading frame 116)
- PLA2G4F (phospholipase A2 group IVF)
- FCN3 (ficolin 3)
- ACE2 (angiotensin converting enzyme 2)
- RAB25 (RAB25, member RAS oncogene family)
- C1orf210 (chromosome 1 open reading frame 210)
- EPCAM (epithelial cell adhesion molecule)
- GJA4 (gap junction protein alpha 4)
- B3GNT3 (UDP-GlcNAc:betaGal beta-1,3-N-acetylglucosaminyltransferase 3)
- SLC22A3 (solute carrier family 22 member 3)
- HSD11B2 (hydroxysteroid 11-beta dehydrogenase 2)
- MALL (mal, T cell differentiation protein like)
- DUOX2 (dual oxidase 2)
- TMEM125 (transmembrane protein 125)
- CWH43 (cell wall biogenesis 43 C-terminal homolog)
- TFF3 (trefoil factor 3)
- CCL14 (C-C motif chemokine ligand 14)
- TCIM (transcriptional and immune response regulator)
- CYP2C18 (cytochrome P450 family 2 subfamily C member 18)
- HMGCS2 (3-hydroxy-3-methylglutaryl-CoA synthase 2)
- CDC50B (cell division cycle 50 P4-ATPase accessory subunit B)
- CCL21 (C-C motif chemokine ligand 21)
- AZGP1 (alpha-2-glycoprotein 1, zinc-binding)
- ADGRF5 (adhesion G protein-coupled receptor F5)
- MUC3A (mucin 3A, cell surface associated)
- PRR15L (proline rich 15 like)
- MYH14 (myosin heavy chain 14)
- ENPEP (glutamyl aminopeptidase)
- MYO5B (myosin VB)
- EFNA1 (ephrin A1)
- SLCO2A1 (solute carrier organic anion transporter family member 2A1)
- LAD1 (ladinin 1)
- OVOL1 (ovo like transcriptional repressor 1)
- MPZL2 (myelin protein zero like 2)
- GSTA1 (glutathione S-transferase alpha 1)
- SCNN1B (sodium channel epithelial 1 subunit beta)
- ADH1C (alcohol dehydrogenase 1C (class I), gamma polypeptide)
- POF1B (POF1B actin binding protein)
- PLVAP (plasmalemma vesicle associated protein)
- UGT1A6 (UDP glucuronosyltransferase family 1 member A6)
- CBLC (Cbl proto-oncogene C)
- FMOD (fibromodulin)
- TFCP2L1 (transcription factor CP2 like 1)
- AGR3 (anterior gradient 3, protein disulphide isomerase family member)
- SLC44A4 (solute carrier family 44 member 4)
- F11R (F11 receptor)
- PLA2G2A (phospholipase A2 group IIA)
- CDH1 (cadherin 1)
- WFDC2 (WAP four-disulfide core domain 2)
- SLC5A1 (solute carrier family 5 member 1)
- SMOC2 (SPARC related modular calcium binding 2)
- SLC13A2 (solute carrier family 13 member 2)
- SELENOP (selenoprotein P)
- CLDN3 (claudin 3)
- GIPC2 (GIPC PDZ domain containing family member 2)
- PRSS8 (serine protease 8)
- KRT19 (keratin 19)
- MAOA (monoamine oxidase A)
- TMEM238L (transmembrane protein 238 like)
- HPGD (15-hydroxyprostaglandin dehydrogenase)
- ESRP1 (epithelial splicing regulatory protein 1)
- ASPG (asparaginase)
- SELE (selectin E)
- OVOL2 (ovo like zinc finger 2)
- ERBB3 (erb-b2 receptor tyrosine kinase 3)
- CLDN7 (claudin 7)
- KDR (kinase insert domain receptor)
- SCNN1A (sodium channel epithelial 1 subunit alpha)
- GRB7 (growth factor receptor bound protein 7)
- ESRP2 (epithelial splicing regulatory protein 2)
- RAMP3 (receptor activity modifying protein 3)
- IL22RA1 (interleukin 22 receptor subunit alpha 1)
- RIPK4 (receptor interacting serine/threonine kinase 4)
- MAL2 (mal, T cell differentiation protein 2)
- ITGB6 (integrin subunit beta 6)
- CLIC5 (CLIC family member 5)
- ELF3 (E74 like ETS transcription factor 3)
- TMPRSS2 (transmembrane serine protease 2)
- SLC44A3 (solute carrier family 44 member 3)
- FXYD3 (FXYD domain containing ion transport regulator 3)
- IL20RA (interleukin 20 receptor subunit alpha)
- TMEM37 (transmembrane protein 37)

Gene list: Pachydermoperiostosis ORPHA:2796
